Phenotype: abnormal grooming behavior
Species: Drosophila melanogaster
Database: FlyBase phenotype annotations (phenotypic class, or the anatomical structure affected)
Description: Phenotype that is any abnormality in grooming behavior (GO:0007625). 'grooming behavior' is defined as: 'The specific behavior of an organism relating to grooming, cleaning and brushing to remove dirt and parasites.'
Identifier: FBcv:0000420
Synonyms: grooming behavior defective; grooming behaviour defective
Parent terms: is a abnormal behavior
Child terms with annotated genes: decreased rate of grooming behavior (10)
Aspect: phenotypic class

Genes whose perturbation gives this phenotype (16):
- Adar (Adenosine deaminase acting on RNA): Adar<2J3> (recessive) PMID:10966106; Adar<1G3> (recessive) PMID:10966106; Adar<1F1> (recessive) PMID:10966106; 10 more
- agee: agee<D5> (recessive)
- ben (bendless): ben<1> PMID:8454205; ben<1> (recessive) PMID:8454205
- Catsup (Catecholamines up): Catsup<12> (adult stage, dominant) PMID:21985068; Catsup<26> (adult stage, dominant) PMID:21985068
- DAT (Dopamine transporter): DAT<fmn> (adult stage) PMID:26896440
- DCX-EMAP (Doublecortin-domain-containing echinoderm-microtubule-associated protein): DCX-EMAP<f02655> (recessive) PMID:20975667
- Fas1 (Fasciclin 1): Fas1<TE77> PMID:8454205
- Fmr1 (Fragile X messenger ribonucleoprotein 1): Fmr1<Δ50M> (progressive) PMID:31484070
- gig (gigas): gig<109> (recessive, somatic clone) PMID:9437021
- Hdc (Histidine decarboxylase): Hdc<JK910> (recessive) PMID:9736639
- nac (neuronally altered carbohydrate): Gfr<1> PMID:8454205
- Nf1 (Neurofibromin 1): Nf1<P1> (adult stage) PMID:26896440
- NKAIN (Na,K-ATPase Interacting): NKAIN<EP560> (heat sensitive) PMID:17606467
- Octalpha2R (alpha2-adrenergic-like octopamine receptor): Octα2R<f03483> (adult stage) PMID:35411674
- stld (stalled): stld<1> (recessive) PMID:8454205
- unc-4 (unc-4): unc-4<DBD> PMID:32216875; unc-4<null> (somatic clone) PMID:32216875

Further genes annotated to more specific terms (10):
- grdf
- rut (rutabaga)
- usdy (unsteady)
- Fas3 (Fasciclin 3)
- dnc (dunce)
- fout (fade out)
- shakB (shaking B)
- muc (midline uncoordinated)
- grunt
- pyd (polychaetoid)
